regulation of bone remodeling
Xenopus tropicalis, Gene Ontology annotations

Any process that modulates the frequency, rate or extent of bone remodeling, the processes of bone formation and resorption that combine to maintain skeletal integrity.

Identifier: GO:0046850
Synonyms: regulation of bone remodelling
Parent terms: is a regulation of tissue remodeling
Regulates: regulates bone remodeling
Child terms with annotated genes: regulation of bone resorption (6); negative regulation of bone remodeling (2)
Aspect: biological process
Evidence codes: IBA biological aspect of ancestor

Genes annotated directly (1):
- suco (SUN domain containing ossification factor): involved in, IBA

Further genes annotated to more specific terms (6):
- tmem64 (transmembrane protein 64)
- tnfrsf11a (tumor necrosis factor receptor superfamily member 11a)
- def8 (differentially expressed in FDCP 8 homolog)
- inpp5d (inositol polyphosphate-5-phosphatase D)
- siglec15l (sialic acid binding Ig like lectin 15 like)
- gpr137b (G protein-coupled receptor 137B)
